Organism: Pseudomonas aeruginosa PAO1
Source: Gene Ontology annotations
Aspect: molecular function
Evidence codes: IEA electronic annotation

Genes annotated directly (1):
- pheC: enables, IEA

GO term: arogenate dehydratase activity
Catalysis of the reaction: L-arogenate = L-phenylalanine + H2O + CO2.
Identifier: GO:0047769
Synonyms: carboxycyclohexadienyl dehydratase activity
Parent terms: is a hydro-lyase activity
